Organism: Xenopus tropicalis
Source: Alliance of Genome Resources disease annotations
Evidence codes: IEA electronic annotation

Associated genes (1):
- proc (protein C, inactivator of coagulation factors Va and VIIIa): implicated via orthology, IEA based on PROC (Hsa)

Disease: autosomal recessive thrombophilia due to protein C deficiency
A protein C deficiency characterized by typically early onset of venous thrombosis although in some cases it may have a milder, later onset that has material basis in homozygous or compound heterozygous mutation in the PROC gene on chromosome 2q14.3.
Identifier: DOID:0111904
Synonyms: hereditary thrombophilia due to protein C deficiency, autosomal recessive; PROC deficiency, autosomal recessive; protein C deficiency, autosomal recessive; THPH4
Parent terms: is a autosomal recessive disease; is a Congenital Thrombotic Disease, due to Protein C Deficiency
